# abnormal exploration in a new environment

Organism: Mus musculus
Source: Mouse Genome Informatics, Mammalian Phenotype annotations of single-gene genotypes
Further genes annotated only to more specific terms: 622

anomaly in the amount of time spent investigating new location

Genes whose perturbation gives this phenotype (2):
- Brinp1 (bone morphogenic protein/retinoic acid inducible neural specific 1): Brinp1<tm1.1Pib>/Brinp1<tm1.1Pib> PMID:27042284
- Atp2b1 (ATPase, Ca++ transporting, plasma membrane 1): Atp2b1<Tg(Thy1-CHMP2B*)1Rene>/Atp2b1<Tg(Thy1-CHMP2B*)1Rene> PMID:27329763

Identifier: MP:0013189
Parent terms: is a abnormal response to new environment
Child terms with annotated genes: increased exploration in new environment (147); decreased exploration in new environment (490)
